Organism: Rattus norvegicus
Source: Rat Genome Database disease ontology annotations
Evidence codes: ISO sequence orthology

Genes annotated directly (1):
- Gls (glutaminase): ISO from OMIM; ISO from ClinVar PMID:25741868

Disease: developmental and epileptic encephalopathy 71
A developmental and epileptic encephalopathy characterized by early neonatal refractory seizures, respiratory failure, structural brain abnormalities and cerebral edema, with death within weeks after birth that has material basis in homozygous or compound heterozygous mutation in GLS on chromosome 2q32.2.
Identifier: DOID:0112207
Synonyms: DEE71; early infantile epileptic encephalopathy 71; EIEE71; glutaminase deficiency with neonatal epileptic encephalopathy
Parent terms: is a early infantile epileptic encephalopathy; is a autosomal recessive disease; is a developmental and epileptic encephalopathy; is a neonatal respiratory failure
